Compound: INDOPROFEN
Species: Homo sapiens
Database: Probes & Drugs

Targets (26):
- PTGS2 (prostaglandin-endoperoxide synthase 2): inhibitor; drug target
- HTT (huntingtin): biochemical pActivity 5.65
- RELA (RELA proto-oncogene, NF-kB subunit): biochemical pActivity 5.82
- SMN1 (survival of motor neuron 1, telomeric): biochemical pActivity 5.55
- FABP1 (fatty acid binding protein 1): inhibitor; biochemical pActivity 5.9
- GAA (alpha glucosidase): biochemical pActivity 6.75
- TP53 (tumor protein p53): biochemical pActivity 5.0
- NFKB1 (nuclear factor kappa B subunit 1): biochemical pActivity 5.82
- CASP3 (caspase 3): biochemical pActivity 5.85
- CXCR2 (C-X-C motif chemokine receptor 2): inhibitor
- DRD1 (dopamine receptor D1): cellular pActivity 6.29
- NPC1 (NPC intracellular cholesterol transporter 1): biochemical pActivity 7.05
- PHKA2 (phosphorylase kinase regulatory subunit alpha 2): biochemical pActivity 4.8
- HDAC6 (histone deacetylase 6): biochemical pActivity 6.29
- NFKB2 (nuclear factor kappa B subunit 2): biochemical pActivity 5.82
- CASP9 (caspase 9): biochemical pActivity 6.52
- CASP5 (caspase 5): biochemical pActivity 6.23
- RAB9A (RAB9A, member RAS oncogene family): biochemical pActivity 6.5
- CXCR1 (C-X-C motif chemokine receptor 1): inhibitor
- CASP1 (caspase 1): biochemical pActivity 5.44
- CYP3A4 (cytochrome P450 family 3 subfamily A member 4): biochemical pActivity 4.4
- PKM (pyruvate kinase M1/2): inhibitor; biochemical pActivity 4.68
- PGR (progesterone receptor): biochemical pActivity 4.78
- CASP4 (caspase 4): biochemical pActivity 6.24
- RORC (RAR related orphan receptor C): biochemical pActivity 5.35
- PTGS1 (prostaglandin-endoperoxide synthase 1): inhibitor; biochemical pActivity 7.16
